GO term: outer mucus layer
Species: Homo sapiens
Database: Gene Ontology annotations
Description: The outer of two mucus layers secreted by epithelial cells in the colon; the outer mucus layer is loosely packed and can be colonized by bacteria.
Identifier: GO:0070703
Parent terms: is a mucus layer
Aspect: cellular component
Evidence codes: ISS sequence or structural similarity

Genes annotated directly (1):
- MUC2 (mucin 2, oligomeric mucus/gel-forming): located in, ISS
